Relations of Homo sapiens SMG5 in curated interaction databases, through Pathway Commons

SMG5 interacts with ANKRD17 (BioGRID) [PMID 29395067]; APP (BioGRID) [PMID 21832049]; BTG3 (IntAct) [PMID 35914814]; BTRC (BioGRID) [PMID 25900982]; C6orf141 (IntAct/BioGRID) [PMID 28514442, 33961781]; CELF1 (BioGRID) [PMID 29395067]; CEP152 (IntAct/BioGRID) [PMID 26638075]; CEP85 (BioGRID) [PMID 29395067]; CFAP184 (BioGRID) [PMID 33961781]; CNOT2 (BioGRID) [PMID 29395067]; CNOT6L (BioGRID) [PMID 29395067]; CNOT7 (BioGRID) [PMID 29395067]; CNOT9 (BioGRID) [PMID 29395067]; CPEB1 (IntAct/BioGRID) [PMID 35140242]; CPEB4 (BioGRID) [PMID 29395067]; DAZL (BioGRID) [PMID 29395067]; DCP1A (BioGRID) [PMID 29395067]; DISC1 (IntAct) [PMID 31413325]; DUSP16 (BioGRID) [PMID 33961781]; EGLN3 (BioGRID) [PMID 26972000]; EIF4ENIF1 (BioGRID) [PMID 29395067]; FAM120C (BioGRID) [PMID 29395067]; FLII (BioGRID) [PMID 35831314]; FUBP3 (BioGRID) [PMID 29395067]; FXR1 (BioGRID) [PMID 29395067].
SMG5 interacts with GARRE1 (BioGRID) [PMID 29395067]; H2BC13 (IntAct/BioGRID) [PMID 30021884]; H2BC21 (IntAct/BioGRID) [PMID 30021884]; H2BC5 (IntAct/BioGRID) [PMID 30021884]; HDAC8 (BioGRID) [PMID 16809764]; HULC (BioGRID) [PMID 32572027]; IGF2BP2 (BioGRID) [PMID 29395067]; LSM14A (BioGRID) [PMID 29395067]; LZTS2 (BioGRID) [PMID 29395067]; MEX3B (BioGRID) [PMID 29395067]; MKRN2 (BioGRID) [PMID 29395067]; MOV10 (BioGRID) [PMID 22658674, 29395067]; MRPS18C (BioGRID) [PMID 33961781]; NXF1 (BioGRID) [PMID 22658674]; OBI1 (BioGRID) [PMID 29395067]; OTUD4 (BioGRID) [PMID 29395067]; PATL1 (BioGRID) [PMID 29395067]; PCM1 (IntAct/BioGRID) [PMID 26638075]; PHB1 (BioGRID) [PMID 19725029]; PLEKHA4 (BioGRID) [PMID 31091453]; PRRC2A (BioGRID) [PMID 29395067]; PUM1 (BioGRID) [PMID 29395067]; R3HDM2 (BioGRID) [PMID 29395067]; RBM47 (BioGRID) [PMID 29395067]; RBM8A (BioGRID) [PMID 20371770].
SMG5 interacts with RBMS1 (BioGRID) [PMID 29395067]; RET (BioGRID) [PMID 26638075]; RIGI (BioGRID) [PMID 32513696]; RIPK4 (BioGRID) [PMID 26972000]; RNF214 (BioGRID) [PMID 29395067]; SAMD4B (BioGRID) [PMID 29395067]; SLC12A7 (HPRD) [PMID 14636577]; SMAP2 (BioGRID) [PMID 29395067]; SMG1 (HPRD) [PMID 14636577]; SMG6 (BioGRID/HPRD) [PMID 12699629, 20930030, 29395067]; SMG7 (BIND/IntAct/BioGRID) [PMID 15721257, 23348841, 29395067]; STAU1 (BioGRID) [PMID 29395067, 36232890]; STUB1 (BioGRID) [PMID 16809764]; SYT2 (BioGRID) [PMID 33961781]; TDRD3 (BioGRID) [PMID 29395067]; TERT (IntAct/BioGRID/HPRD) [PMID 12699629]; TNRC6A (BioGRID) [PMID 29395067]; TNRC6B (BioGRID) [PMID 29395067]; TOP3B (BioGRID) [PMID 35748872]; TP53 (IntAct/BioGRID) [PMID 22653443, 25609649, 34591612]; TRIM67 (BioGRID) [PMID 36215168]; UBAP2L (BioGRID) [PMID 29395067]; UBQLN2 (BioGRID) [PMID 33277362]; UNK (BioGRID) [PMID 29395067]; UPF1 (IntAct/BioGRID/HPRD) [PMID 14636577, 20371770, 21145460, 23348841].
SMG5 interacts with UPF3A (IntAct) [PMID 16601204]; UPF3B (IntAct) [PMID 16601204]; XRN1 (BioGRID) [PMID 29395067]; YTHDF2 (BioGRID) [PMID 29395067]; YTHDF3 (BioGRID) [PMID 29395067]; ZC3H7A (BioGRID) [PMID 29395067]; ZFP36 (BioGRID) [PMID 29395067]; ZWINT (BioGRID) [PMID 15824131].